# PMC7393405 F1

Organism: Homo sapiens
Source: Enrichr library PFOCR Pathways 2023
Set type: genes read from a pathway figure of a published paper
Resource: https://pfocr.wikipathways.org/

Genes (16):
- IL18 (interleukin 18)
- MAK (male germ cell associated kinase)
- MYD88 (MYD88 innate immune signal transduction adaptor)
- NLRP3 (NLR family pyrin domain containing 3)
- NOD1 (nucleotide binding oligomerization domain containing 1)
- NOD2 (nucleotide binding oligomerization domain containing 2)
- RIPK2 (receptor interacting serine/threonine kinase 2)
- TLR1 (toll like receptor 1)
- TLR2 (toll like receptor 2)
- TLR3 (toll like receptor 3)
- TLR4 (toll like receptor 4)
- TLR5 (toll like receptor 5)
- TLR6 (toll like receptor 6)
- TLR7 (toll like receptor 7)
- TLR8 (toll like receptor 8)
- TLR9 (toll like receptor 9)

Study: PMC7393405
